# axial spondylometaphyseal dysplasia

Organism: Xenopus laevis
Source: Alliance of Genome Resources disease annotations
Evidence codes: IEA electronic annotation

A spondylometaphyseal dysplasia characterized by postnatal growth failure, metaphyseal changes of truncal-juxtatruncal bones, and retinal abnormalities that has material basis in homozygous or compound heterozygous mutation in the CFAP410 gene on chromosome 21q22.3.

Associated genes (1):
- cfap410.S (cilia and flagella associated protein 410 S homeolog): implicated via orthology, IEA based on CFAP410 (Hsa)

Identifier: DOID:0112299
Synonyms: SMDAX; SMD, axial; spondylometaphyseal dysplasia, axial
Parent terms: is a autosomal recessive disease; is a spondylometaphyseal dysplasia
